Gene list: neuroepithelioma cell
Species: Homo sapiens
Database: Harmonizome dataset TISSUES Curated Tissue Protein Expression Evidence Scores
Description: A rare type of neuroepithelial tumor, usually found in the brain or retina, composed of primitive neuroepithelial cells lining the tubular spaces. (BRENDA Tissue and Enzyme Source Ontology, BTO_0002372)
Set type: tissue
Association: protein-tissue associations by integrating evidence from manual literature curation
Measurement: association by literature curation

Genes (8):
- CES4A (carboxylesterase 4A)
- PRMT8 (protein arginine methyltransferase 8)
- IFT88 (intraflagellar transport 88)
- ZNF512 (zinc finger protein 512)
- PRXL2B (peroxiredoxin like 2B)
- ELMO2 (engulfment and cell motility 2)
- PUDP (pseudouridine 5'-phosphatase)
- APCDD1 (APC down-regulated 1)
